# RHAG

Organism: Homo sapiens
Source: Harmonizome dataset Pathway Commons Protein-Protein Interactions
Set type: interacting protein
Association: protein-protein associations from low-throughput or high-throughput protein-protein interaction data
Measurement: association by data aggregation

Rh-associated glycoprotein. The protein encoded by this gene is erythrocyte-specific and is thought to be part of a membrane channel that transports ammonium and carbon dioxide across the blood cell membrane. The encoded protein appears to interact with Rh blood group antigens and Rh30 polypeptides. Defects in this gene are a cause of regulator type Rh-null hemolytic anemia (RHN), or Rh-deficiency syndrome.[provided by RefSeq, Mar 2009] (NCBI Entrez Gene Database, 6005)

Genes (5):
- ANK1 (ankyrin 1)
- CD47 (CD47 molecule)
- GYPB (glycophorin B (MNS blood group))
- ICAM4 (intercellular adhesion molecule 4 (Landsteiner-Wiener blood group))
- SLC4A1 (solute carrier family 4 member 1 (Diego blood group))

Link: http://www.ncbi.nlm.nih.gov/gene/6005
